# telomere maintenance via recombination

Organism: Xenopus laevis
Source: Gene Ontology annotations
Aspect: biological process
Evidence codes: ISS sequence or structural similarity

Any recombinational process that contributes to the maintenance of proper telomeric length.

Genes annotated directly (3):
- smc6.L (structural maintenance of chromosomes 6, gene 1 L homeolog): acts upstream of or within, ISS
- nsmce2.L (NSE2 (MMS21) homolog, SMC5-SMC6 complex SUMO ligasee L homeolog): acts upstream of or within, ISS
- smc5.S (structural maintenance of chromosomes 5 S homeolog): acts upstream of or within, ISS

Identifier: GO:0000722
Parent terms: is a telomere maintenance; is a mitotic recombination
